Organism: Homo sapiens
Source: Harmonizome dataset GO Biological Process Annotations
Set type: biological process
Association: gene-biological process associations from curated gene annotations
Measurement: association by literature curation

Genes (25):
MYOG, CXCL9, MYF6, CD53, CXCL10, GCM1, EHD2, DCSTAMP, CXCL12, OCSTAMP, MYF5, NFE2, TNFSF14, CFLAR, FLT3LG, STAT1, SCGB3A1, MAPK14, MYOD1, RAPGEF3, GDF15, IL36G, EHD1, CAMK1, ADAM9

Gene list: regulation of syncytium formation by plasma membrane fusion
Any process that modulates the frequency, rate or extent of the formation of a syncytium, a mass of cytoplasm containing several nuclei enclosed within a single plasma membrane, by the fusion of the plasma membranes of two or more individual cells. (Gene Ontology, GO_0060142)
Link: http://amigo.geneontology.org/amigo/term/GO:0060142
